# Septohippocampal nucleus

Organism: Mus musculus (genes given as human orthologs)
Source: Harmonizome dataset Allen Brain Atlas Adult Mouse Brain Tissue Gene Expression Profiles
Set type: tissue
Association: gene-tissue associations by differential expression of gene across tissues
Measurement: gene expression by in situ hybridization

Part of septal nuclear complex. In the human, it refers to the most caudal of scattered clusters of neurons in the septum pellucidum that extend, on the underside of the corpus callosum, from the level of the medial septal nucleus to the CA fields ( Crosby-1962 ). In the rat it is associated with the lateral septal nucleus throughout its rostro-caudal course toward the CA fields ( Swanson-1998. Adapted from Brain Info. (Uber Anatomy Ontology, UBERON_0007630)

High expression (988):
CSN3, AQP8, NMRK2, C19orf18, OCEL1, LINS1, AKAP14, GPRC5A, OSBPL11, ASPM, GPR3, ACVRL1, EPCAM, IL4I1, SLC12A1, MRNIP, RIPOR3, B4GALT2, TPO, VDR, ERI1, PLCH1, H3C15, TP53, SLC8A1,
IQCF1, TCEANC, TRAPPC3L, BCL2A1, MKRN2OS, TARBP2, AP1M2, HUNK, ASIC3, TYK2, ANKRD17, ZC4H2, CDKL4, ENPP4, TENT4B, GBP3, PIERCE1, HSD17B14, AFG1L, LIPF, IL31RA, PEX12, TMED7, TGDS, PLB1,
CCDC146, CCL5, KCNK9, MNX1, CLEC4A, SCP2D1, KRT71, LONRF3, UNC45B, MGA, OR7C1, LTBP1, UBTF, PCDHGB4, KCNJ2, GUF1, APCS, AP1G2, C11orf91, CXCL14, ELF3, ADCK5, MAT2A, TFPI2, TRIO,
LARGE2, ASTL, PRKX, HMCN1, MON1B, RWDD2A, FBXO47, NXPH2, GPR141, ARHGEF28, CEACAM20, RAC3, CENPO, CLHC1, RIPOR2, GALNT7, GLP1R, NCOA5, CYSLTR2, PGAP1, FAIM, RERG, CYP2C9, CCNYL1, MLANA,
SLC35F1, GPA33, HEBP2, CCER1, SLC38A9, ZDHHC7, CDKN3, EGFL6, MYO3A, SLC25A38, MAN1A1, PNOC, ITGB3BP, IGBP1, DCSTAMP, BPIFA2, CHMP6, ODAD2, SMC4, SLC37A4, TMEM69, GRIP1, TBC1D12, PGLYRP3, NSUN3,
TRMT1, SLC25A29, POLR1D, SCN3A, GRK5, CSNK1G1, ZNF786, AMBP, NUDT22, POLK, E2F5, ZNF266, TRMT1L, GTPBP4, PSMA8, ELP4, LMNB1, DOCK4, IL33R, CNGA1, RANBP17, ART3, FER1L5, ALPK3, MSH3,
ISG20L2, C1QTNF3, CST6, MRGPRD, QSOX2, DTL, SBF2, CDC14B, MYO5B, SLC10A7, PIANP, TTC28, FRMPD4, GJB4, PPP1R35, SLC9B1, BARHL2, TRIM40, LRCH4, OR1N2, LRP12, ANO1, PRKCE, PCDHGB1, C18ORF21,
PTPMT1, ZBED5, SH2D6, MED14, IGSF1, GTF2H3, DMXL1, C9orf43, PNPLA5, KIAA0753, KNL1, BARD1, KIAA0825, PRF1, DEUP1, SLC44A5, MESP1, NEIL2, PCDHA1, ALDOB, ZMYM6, ALKBH1, ZDHHC11, CPLX3, FBXL3,
ALX3, EFHC1, C8orf58, KRT17, SERAC1, TJAP1, ATXN3, IL5, OR8H1, SCRT2, RNF20, MID2, SASH1, AHDC1, SEMA3A, EML3, LRP4, CSPP1, RHPN1, COL25A1, SUN3, SLC36A4, PALMD, CDADC1, SLC25A14,
DUT, HNRNPU, UBE2U, STRA13, REST, ADCK1, GBGT1, GRIN1, OR52L1, RAB8B, CALHM5, MORN5, GDPD4, PTGER3, PDLIM7, AKAP3, PPT1, TRIM31, PIN1, LMX1B, GK2, KLHL32, WIF1, NDUFAF8, TET2,
CD274, SLC38A5, LTK, LDAH, WDR25, SMURF2, ZBTB33, GADD45G, NOS2, DDX50, KLHL10, SYT14, INHBC, STON2, EXOC5, SPTAN1, PPEF2, TCF12, L3HYPDH, KRT82, DOCK10, BDNF, TAAR6, ZNF667, FUT7,
GALNT16, CLIC4, DGKG, PIP5K1B, RNF183, FCHSD2, MAMSTR, CLEC12A, SAFB, GIMAP8, PCDHA13, DCAF13, ZNF444, STAT2, DDX18, THRA, KANK1, EID1, SLC35A3, CEP192, PPP6C, ENTPD8, ARMC10, ZFYVE26, CACNA2D2,
FRZB, ERH, ITGAD, TRMT44, R3HDML, ASB11, RBM19, KIDINS220, PCDHGB3, ISLR2, RBFOX2, TBX22, TRPC4, PGLS, COG3, USF3, PPAN, ERCC6L, KCNH6, BAK1, SLC19A3, PPIA, NFIB, ING2, CHST10,
CCND2, SGIP1, MCTP1, LNX2, SF3B2, CERS3, USP37, DNAJC19, G3BP1, ZNF182, HELT, CLK2, CUZD1, NUP210L, ADAM10, PTH1R, SMIM7, UGT2A1, PRKCA, SP6, KBTBD11, CCL13, CCDC175, ACBD4, HLTF,
PPIL6, ATG9B, GPR155, PPP1R16A, AK2, CCDC60, STXBP5L, TECRL, DHRS9, ZDHHC17, FHIT, PTP4A1, IPO9, LMAN1L, KRT15, APOLD1, SCGB3A2, UBE2B, SMYD3, IRF2, NOTCH3, UHRF2, HOXD13, NFE2L3, HOMER2,
CPNE8, TACR2, TMEM126A, TAS2R42, DCST1, CASD1, LYZL4, SLC15A4, SEMA5A, HTR1A, OR5J2, NR0B2, KIF20A, HEATR5B, SCN5A, IRF8, ATP2B4, PM20D2, OR4K5, BDP1, HMGN1, MYO1A, CD2BP2, MYSM1, SEC11A,
RASGEF1A, EBPL, CHST6, SYT4, PRSS41, BCLAF1, TNFRSF13C, THRB, ZFR2, NDNF, HACL2, C12orf60, LOC100505767, SLC6A14, GTF2A1, RALYL, DDR2, VHL, GRPEL2, PYY, RAB23, CR2, ORMDL2, CBL, MARK3,
SOX12, PCSK5, SLC35F3, WHR1, HDGFL3, MOV10L1, HTR7, DLX6, SLC35D2, MTX2, ENY2, ANO2, CARF, C6orf15, ZNF518A, ASB1, PRC1, PTPN1, SOX5, UMODL1, ANGPTL3, TRIM27, PDZD8, GEMIN6, ENGASE,
MYF5, CNMD, PUS3, SLF1, HAT1, RNPEP, ADRA2A, TDRD7, COX7A1, YTHDC1, C7, THBS4, SRCAP, GNAI1, LRRC38, RHOH, NTAQ1, POLR2K, TRANK1, LY6H, PPP1R12A, PCNX3, ACVR1C, LAMP2, SCRN3,
PTPRH, NEUROG2, SMNDC1, PLPP7, REG3A, COL4A5, DDAH2, SLC39A2, UNC45A, FAM90A1, DLGAP5, ANKRD53, NTN4, IMPG2, GLT6D1, CRK, CNTN3, LRP6, TBCE, OR6S1, FTCD, NRROS, DIAPH1, GRIA2, PPP3R1,
COL9A3, TBC1D14, SLC66A1, CDH7, CIMIP5, FAM111A, NEURL1, PLEK, GPRASP3, TPX2, ARHGAP42, NLGN1, GAL3ST2, CHAC1, RABIF, MFAP3, ZMYM2, RFLNB, CLEC1B, MCHR1, SETDB1, TMPRSS11E, GDPD2, FANCL, DOCK8,
BEX1, AIPL1, PTP4A2, SULF2, CPNE4, RGS2, SP8, GFRA1, SLC7A7, DSCAML1, MBD5, MYRFL, KIAA0040, RBM12B, LRATD1, CACNA1S, HEATR1, CACNG8, TOMM40, PPARA, RHBDL3, MAN1C1, GPR179, PITPNM3, CKLF,
RNF7, NIPA2, BECN1, TRMT10C, BBS1, TFAP2E, SLC1A1, PSME4, NCKAP1, KLK14, ETS2, AK5, NUP205, CACNA1E, PKMYT1, SLC49A4, LGALS3, PTPRS, SMCO2, ARHGAP25, ZSCAN21, HSCB, SKP2, SOX17, HIF1AN,
CPSF1, IFNGR2, THRSP, PRPSAP1, CDC25C, CLDN19, WDR26, RLN1, HSD17B1, OR4K1, IL36A, DHRS4, CEP112, FRAT1, RTN4IP1, DHX40, NIPSNAP1, ITIH2, SRD5A2, RHBG, SLC25A10, ADAMTS13, MDC1, SOX2, ZNF408,
INO80D, SNX33, KPNA7, YLPM1, ANKRD39, CFAP299, DLG2, HSBP1, WNT5A, GRIA1, AJAP1, RECQL4, CHKA, RAPGEF4, TBK1, TCEAL6, TXNDC2, DUSP2, GUSB, ITM2C, CRYBB3, FKTN, STK33, ACP7, USF1,
SLX9, NCOR2, FIGLA, CNTNAP4, TMEM114, OAS2, LRRC66, COTL1, INHA, OR1B1, RIMS4, FBXO48, ALOXE3, LRRFIP1, ATP6AP1, TDRD6, RBBP6, BACH2, RYR2, DGKB, SH2D7, HTR5A, PRKCD, TIPE3, SIRT7,
SLC35F2, DDX3Y, DDX19B, FAR1, NAB1, SERPINF2, KCNG3, ADGRF4, DLG3, DNAJC17, E2F4, PNPLA1, RAB26, IBSP, SERINC5, KREMEN1, EIF4B, EMC2, CSTA, WDR59, TXNDC17, ARL4A, SNORC, WDR33, SNX7,
PSMA6, CDC23, MAU2, NPR3, GNG12, FGF21, SIM2, GNPNAT1, CFAP20DC, CCDC66, CYP2C18, SLC22A2, FANCI, TMEM131L, UNC13A, ATG4A, OR2T1, DEDD, GAD2, KRT14, CRIM1, PNMA2, CD72, DTX3, VAC14,
ABCA9, LGR6, ANKFN1, SLC22A17, RAB3IP, MARS2, SFMBT1, BCORL1, LINGO2, PARP1, C1orf54, FXYD4, CCAR1, CRIP1, CHST7, STYXL2, MFGE8, DDX6, PCDHB3, ZIC2, CATSPERD, OTOS, SLC3A2, PPP1R3B, SNX5,
MRPL50, HS3ST2, WASF1, COPZ1, ZNF384, CCT6A, ELFN1, PABPN1, CD68, IQCE, SLC22A14, NPLOC4, H2BW2, SLC22A1, MATN2, ACYP1, ELK4, CADM2, SERPINE2, USP43, FAM180A, CHN1, TNS4, FMO2, SMARCA1,
COL15A1, RASAL2, LPAR1, NXN, NIPAL3, TBPL1, BLM, NXPH1, PAG1, NUDT19, ULK3, LY6G6C, CALHM4, GATA5, NKAPD1, INTS10, KLF13, ZNF280C, HESX1, CSF1, ACTR2, SLC30A5, MATK, SEMA3G, KCNMB4,
PKHD1L1, SERPINB8, LRRTM4, AGPAT2, CDH11, SLC35D4, SLC16A3, PAXX, MED9, NLGN3, MTF2, CSE1L, ZNF778, AGO3, HSPG2, ZNF496, GC, GNRH1, SP4, C11orf96, BRD10, NARS2, WDR17, HSPA4, TSHR,
MXD4, AKNAD1, DENND6A, CCDC89, EVI2A, PSTPIP2, SPG21, UNC13D, SLITRK4, SEC61G, PIK3C2A, TNIK, WTIP, RAC2, CLEC5A, NSUN6, ZMYND19, PCDHAC2, COL23A1, RARRES2, TWF1, TMEM128, RAI14, PDE9A, INSC,
UBE2K, RPL35, HLA-A, LYPD1, PTPN2, S100A4, ATP2A2, MED11, HACD4, OMP, SYNE4, NALF1, TMEM240, SYT1, SYDE2, CEACAM19, MC3R, ARHGAP1, SLC25A18, NFAT5, EPHX2, TENT5D, PPTC7, ERICH3, GRM7,
PPP1R14B, KDM2B, PLPP5, SRPX2, HOOK1, PDLIM5, PTCHD1, MAP3K2, DOCK5, NUDT14, CLCN1, SENP6, CSTF2T, SLC43A3, RLBP1, GPALPP1, MOV10, KSR1, ARPC5, OR51I1, CHST2, C1D, VSIR, MAGEB1, AFM,
HIKESHI, SLA, PDCD6, BRDT, GBX1, FDX1, PLA2G4F, PUM1, U2SURP, CDH13, SLC35A5, WIPF2, TNFAIP2, ATAD2, RABGAP1, LRIT1, AGAP2, NCAPG2, RGS14, NAA25, NSG2, FGFBP1, SNTG1, TM4SF20, LGALS12,
DALRD3, WBP1, PDGFC, MARVELD1, TSN, COA8, E4F1, MAPK6, CFAP20, SYCE3, PSMB6, PSEN1, PLEKHN1, ARSJ, PIERCE2, PPM1E, SYNJ1, ACTR3, TESPA1, LAMC1, ITGA2B, EGR4, GBP2, PRG3, NRTN,
UGGT2, LIMK2, LSM10, LZTS1, TINAGL1, ADCYAP1R1, PPARGC1B, EPB41L4B, ARID5A, HPS1, ACO1, CD84, MARK4, SLC24A4, SMTN, YY1, UTS2B, TICAM1, UPK1A, DESI2, C16orf90, MOB3B, MYO10, ANKRD45, SCN3B,
PCDH18, KCNIP2, SPATA24, CHN2, PTP4A3, TLR8, CREBBP, TOX, ITGA8, GNAL, MARCHF11, EDN1, FBXW8, SLC4A7, ANKS1A, CDH16, SERPINA12, RAPGEF3, SERPINB13, DNA2, PHYH, AOPEP, CLCN2, LRRC30, GDF2,
PABPC4, OLA1, SIGLECL1, AMD1, SPINT1, PCDHGA11, OR1L8, NCALD, ABCB10, MRTO4, ZW10, URB1, SLC22A6

Low expression (602):
GRXCR1, PSEN2, ZFP36L2, LSM14B, OPA3, TAP1, GNAT3, CENPQ, FAT1, ADCYAP1, CYTH4, SPICE1, CCDC22, TIGD5, TRMO, DRAM2, EDF1, GLIS3, HMG20B, SLC25A20, IKBKB, LIPN, PLA2G5, LOC101928761, LYSET,
METTL15, PROX2, TXNL4A, FES, TTBK1, PSKH1, NAPSA, G6PC1, SAMD15, F5, EFR3B, NUDT17, WNT10B, CPA2, ZNF777, NKAPL, CSRNP1, USH1C, CLTA, HNRNPA2B1, ARMC7, NDUFB3, GTF2A1L, FADD, SYT15,
C1QBP, C2CD3, RNH1, USH2A, ASIC5, MBNL3, JADE1, PTPN22, MYBPH, ANO9, TMEM97, TMC5, PGD, SHBG, AKR1C4, SIRT3, GFRA4, BDKRB2, RAP1GAP2, HPS6, MRPS35, SLC39A13, ZNF202, MGARP, OR52J3,
DEGS2, RNF222, COMMD9, UBE2R2, ANKRD33, AP4B1, MARCHF10, OR51F2, DNAJC12, FMC1, OCA2, PLCB2, C8orf33, GINS4, ZNF507, LIPI, TAAR2, TTC33, PTGIS, GLRX3, SYNRG, EXTL2, TSPAN12, LRRN4CL, SYCN,
PARP10, KLHL1, MYORG, BOLA3, HLCS, FZD9, DDX46, MOB2, RBM8A, NUDT5, LCK, RBPMS2, CEP85, VWC2, SSTR3, METTL6, CTBS, CSAD, AMMECR1L, ALS2CL, TFB1M, PPP4R1, ACSS3, FAM199X, SFTPD,
UBE2F, HYAL2, CNOT4, ADRA2C, PPM1J, SLC41A2, C1RL, MYPN, BORCS8, SLC43A1, ATP6V1G3, YIPF6, PNPLA3, CDK2AP1, TM4SF4, GPR151, EDN2, CRISP1, AAAS, UBE2D2, PAPOLB, LHPP, NMRK1, CAPN3, TGFBR3,
TSTD1, OR11A1, GGH, IZUMO3, PNPLA7, PPCS, SLC29A4, OXSM, AFP, IGF2BP3, C15orf61, STAT1, PSMB3, FANCA, TEN1, RIGI, TTLL12, MOAP1, SMYD1, CDHR2, ZNF322, GPR143, ABLIM2, CYP1A2, ADPGK,
FOXD2, C1QL4, VSIG1, MRPS21, CD40, SPDYA, MRPL17, SLC19A2, ZSCAN30, NEU2, KRT80, ABCC10, PLEKHG4, GALK1, CCNE1, FETUB, IL6ST, KERA, TAS2R39, LIG3, LCAT, PFAS, OSGIN2, ABCA1, COX11,
HSPB1, IRF9, TMEM154, ROMO1, FLII, SCX, TGM6, MPZ, SLC25A53, TGS1, CIAPIN1, TDRD9, FBXL8, RUFY1, CYP2R1, HYLS1, CTSK, PAPPA, RABL3, REL, CDC26, PAX5, GZMK, ZNF358, SNX31,
FCRL1, CATSPER1, GFI1, TGIF2, CCR7, DELE1, FNDC10, TMEM38B, SMPDL3B, CISD3, IDI1, CPB1, LETM1, CRYGS, SUPT3H, ATG3, SOX21, ANXA1, SDSL, EFCAB9, TNNT3, IGF2BP2, VASN, ALKBH5, GPC6,
TAL2, S1PR2, CTNND1, MVB12B, POU2AF1, LRRN4, SPOUT1, CCDC14, PSMD10, PCDHB11, TYW1, CLTB, MLEC, RNF170, NSDHL, OTUD7B, ZDHHC12, NIPBL, CCDC8, PKD2, BRS3, FASTKD4, EI24, IFIT2, NLRX1,
ZBTB24, FASLG, SHISAL2B, MAST4, NFATC4, HEPH, RPS13, ITK, RTN2, PTRHD1, NKAIN1, NXPE3, GGCT, CCDC127, ZNF112, SNRNP40, FOXJ3, TLR6, HS6ST1, EAF1, TMCO5A, COL9A2, TTLL7, CSRP3, NUDT9,
AEN, LIPM, OGG1, EFL1, CIMIP4, KLRG2, INSM2, GPLD1, SFTPA1, YWHAH, CUX2, RXRB, ACER2, CROT, CCDC63, ZC3H8, MICU1, LPXN, VPS26C, PXN, BCO1, ARHGAP24, RUSF1, PTPRCAP, DCPH1,
TVP23A, UCK2, H2AJ, HSD3B2, ZFHX4, DHCR7, EDN3, TEX30, C10orf71, HAGH, FUT2, GMDS, G2E3, LVRN, NKPD1, GYPC, PRRG1, CFAP119, NLRP5, OAS3, SOAT2, ECE1, ADRB2, RND1, KRT34,
VAMP1, C2orf69, APOL6, RBFA, MFAP1, PRPF8, FASTKD5, PHF10, KMT5A, KIN, CHMP2B, CAND2, PRRG2, SYAP1, TCIM, RAB5B, PRKD1, HPS3, CAPN9, TRIM26, ABCC1, ZNF559-ZNF177, ARL11, TMEM43, RNASEH2A,
SOX14, GREB1, CA5B, NSRP1, DPY19L4, TMEM220, C1orf198, ITPRID1, GTPBP8, EFHD2, BCL9L, POLR3A, RUBCNL, HSPB2, JAG1, CPAP, L2HGDH, CIAO3, PROSER1, PFDN2, KRT27, PPP4R3B, MREG, MUCL3, ADPRHL1,
MYO5C, C8orf82, DDI2, PTS, C1QTNF12, CABP4, OR51E1, ZNF106, RAD54L2, OLIG3, AK3, PRXL2A, CREB3L3, LHFPL6, COLGALT2, PMVK, HEYL, WNT1, MOS, TCF19, MAPK9, ZNF750, ZNF35, PRICKLE3, NIT2,
SLC25A45, AOAH, NLRC3, MARCHF2, TRIM42, FGL1, PNPLA2, YARS1, SPG7, CDYL, IL1R1, PMM1, TBC1D10B, SLC39A14, UGGT1, RNASE6, ATP5MC1, RSRC1, PLK1, GUCA1B, CYP11A1, VSX1, ECM1, KRT16, GPS2,
SLC39A8, STAG1, G0S2, FKRP, TLN2, NUFIP2, RWDD3, SLC7A10, VPS13B, DNM3, ODF2, NAT9, SHPRH, XPA, UMOD, DNMT3A, CAVIN2, RNF213, ULK4, GNB5, IL6R, DTX3L, PRELID2, ACTL7A, DNAJC24,
RNF14, ACSM3, MRGPRF, LYRM1, ZNF275, PTAFR, ZFP92, TSG101, BLMH, PNMT, EFCAB11, BCKDK, ARHGEF2, SIGMAR1, UTP11, SLC10A3, FKBP2, SLFN12L, FAM89B, TAT, VAMP8, PEX10, RNPEPL1, ATG7, WNK2,
MRPL18, IFNG, MTMR2, SLC5A6, NR6A1, GAS2, MTA3, GCM2, MON1A, PDIA3, TSEN2, RIIAD1, RASSF5, ADGRF5, MAP3K6, TEX2, TSKS, MYLK4, HIBCH, YPEL5, PTGES, CCDC33, ESRP2, TMEM205, SASH3,
GJD2, ZNF48, NPL, TFAP2C, TMEM59L, CNTF, PDCD11, PGAP6, SIAE, ACOX2, PCDH10, PHPT1, TMUB1, GRK1, HELQ, LRRC75B, EPN3, UTS2R, ANAPC1, CYP4F2, SERPINA6, SDR9C7, LCORL, ALOX5AP, TMEM26,
RNASEH2C, LRIG2, KRT13, CIPC, CAD, FBXO2, TLCD4, ANGPT2, PLSCR3, LYPLA1, BCL7B, LAMTOR2, CYP26A1, ACAP1, SLC34A2, EXPH5, RHBDF2, SPRY3, AGTR2, TTC21B, CIMIP2B, NAPRT, ELAPOR2, TAF1C, PLSCR5,
AP4E1, ABCD2, FKBP14, MKNK2, SLC17A5, LIG1, TNFSF12, ADAMTSL5, CLCA1, DSP, ASPG, HSPB6, TNFRSF18, KLK7, SPIRE2, FAM167B, STX1B, KLHDC10, CHCHD5, CDX4, FCGBP, SLC9A8, SLC25A46, RGMB, USP20,
SEPTIN9, TOP3A
